# GO0030553 cgmp binding

Organism: Mus musculus
Source: miEAA, miRWalk GO mature

microRNAs (4):
mmu-miR-541-5p, mmu-miR-297a-5p, mmu-miR-7b-5p, mmu-miR-24-3p
